Transcription factor: CREBZF (CREB/ATF bZIP transcription factor)
Species: Homo sapiens
Database: ChEA3 tissue library, colon
Content: genes co-expressed with the factor in samples of this tissue

Co-expressed genes (300):
SRSF10 PAXBP1 RBM12B RBM26 SLC25A36 SPIN3 WEE1 SREK1 ZNF207 WASH5P WDR27 PSMD10P1 WDR11 MBTD1 NKTR FNBP4 KNTC1 SRSF2 HNRNPH1 PRP4K MYSM1 TICRR TMEM161B CPSF6 ACACA
LUC7L3 CCDC14 MDN1 VPS13A TIAL1 AC096921.2 EPM2AIP1 DUTP2 RP11-343C2.10 ITPRID2 AP000866.1 VWDE DMTF1 FRAS1 TIA1 EID3 RBM15 MSI2 UBE2FP3 ETF1P2 UBR5 PRPF38B HNRNPDL U2SURP HSPD1P11
PCF11 YOD1 CHD2 OGT TUBB8P1 AACSP1 TRA2B UCHL5 PHF20L1 BRCA2 POLQ NPEPPS TYW2 ATG12P2 ALOX12P2 BTAF1 PLCXD2 ANKRD10 ZKSCAN8 DNAH14 MRE11 RBM39 KRR1 CEP295 SUGP2
RP11-753G20.2 PNISR AC002543.2 LTB4R2 G2E3 CEP95 RTTN FAT1 STAG3L5P ADNP RP11-506H20.2 USPL1 HELLS ZGRF1 TAS2R20 CRYZP1 RP11-253M7.3 WDR33 ANAPC5 LRBA SEPTIN14P12 CCT6A2P ACVR2B RIF1 EDRF1
GEN1 MSH5 NAA25 CIBAR1 VTI1A HMGB1P7 ANKRD36 NR2C2 ZNF8-ERVK3-1 TAS2R14 USP34 N4BP2L2 COL4A4 XPO4 ABCC2 SRSF1 ZNF84 UHRF2 GREB1L SMG1P3 NFAT5 KNOP1P2 AC002400.1 SF3B3 ATR
TAS2R31 BRWD1 DCAF16 RP11-115C21.4 ZZZ3 RP11-224O19.4 DHX15 ADAM22 SMG1 ZNF711 ERVFRD-3 UBR4 RBM25 CLDN20 BBS10 ZNG1A RPL23AP50 SFSWAP POLA1 RP11-30L15.4 SUPT4H1P1 TRIM52 OR52D1 ANKRD36C VMP1
RP11-627K11.3 CCDC39 OR51B5 NUFIP2 MYH15 TAS2R18P THOC2 ANAPC4 TPRKBP2 FBXO5 ZNF324 RPE65 SETD5 POLE RP11-777B9.1 RP11-451F14.1 OR51K1P CYCSP29 UBN2 MSANTD2 HIF1AN ZFC3H1 OR51I1 RP3-522J7.5 PM20D2
FUBP1 MFSD1P1 CIP2A RP11-210K20.6 MTX3 NBPF9 AC005042.2 AKR7A2P1 MAGEA2B REV1 SMG1P1 AC090945.1 TAS2R30 OR51A10P AP004290.1 ZNF195 MYC GPR22 MKLN1 SENP6 RP11-602M11.4 COX6B1P5 MKRN3 RP11-437B10.1 CHRNG
PTAR1 POLHP1 ZNF594 TAS2R3 TAS2R50 VWA8 GLIPR1L1 HMGA2 NSD2 CYB5B CELF1 HERC2 RP11-1264N5.1 PTCD3 OR51I2 RBAK RP11-677M14.6 OR13H1 OR51M1 CCT6A3P AF224669.3 GTF3C4 RP11-536L3.4 SHTN1 OR51Q1
YTHDC2 SRSF6 ZMYM2 OR51J1 USP24 IL1RAPL1 TAS2R46 NDUFAF5 CSPP1 NECTIN3 DPRXP1 PRPS1P2 RP11-397P13.7 SLC25A14P1 KRR1P1 AC087350.1 CTD-2540L5.9 DST RP11-243J16.8 DPY19L4 CHTOP OR51B2 IMPG1 C1GALT1P1 TRIM66
AC003989.4 KANSL1 ICE2 AC159540.14 NUP107 RNF225 RP11-5N19.3 ODAD2 SACS CAPRIN2 FAN1 AC013410.1 ATM DDX55 PLK4 RP11-673D15.8 CYP19A1 OR51B6 KIF20B DDX5 MTAP STXBP5L MEGF11 BUB3 CAND1
VPS13B OR7A19P RP11-95I19.2 ARHGAP29 MTCO3P29 ANAPC1 FIGNL1 ATG12 DDX46 RP11-320P11.1 RP11-746P2.3 OR13K1P MGA RP11-201O14.1 DIDO1 PNN RP5-967N21.7 EIF5AP3 MATR3 RP11-767L7.1 CTD-2083E4.5 PRKDC PHLDB2 RP11-93M12.1 DDX11
